Organism: Homo sapiens
Source: ChEA3 tissue library, urinary
Content: genes co-expressed with the factor in samples of this tissue

Co-expressed genes (300):
TPR, ZNF678, SMARCAD1, PHF3, LCORL, U2SURP, PRPF40A, APPL1, RANBP2, ZZZ3, CHD1, RIF1, TASOR, FUBP1, ZMYM1, SF3B1, APC, USP24, BCLAF1, SP3, USP37, SPAST, ATAD2B, PIKFYVE, PBRM1,
NFXL1, PRKD3, TRMT13, STAG1, ZNF721, RLF, SMC6, CENPC, SRBD1, N4BP2, ALMS1, ATR, PIBF1, EVI5, RSBN1, PKN2, GTF3C3, SMC5, ZNF148, CEP350, DHX15, MAGI3, RO60, ERCC6L2, THOC2,
PPP4R2, WDR33, MGA, WAPL, RBM26, CEP295, ZNF654, ICE1, ZFR, SETD2, BTAF1, DHX36, EPC2, TUT4, MIER1, DICER1, MED23, CCNT2, DOP1A, KIF2A, FANCM, MTF2, ZMYM4, CCDC18, BIRC6,
HNRNPR, PDIK1L, CLASP2, ZBTB11, MIB1, ZGRF1, SIKE1, MARCHF7, MYNN, ZNF35, BBX, PUM1, CSRNP3, KIAA1586, SCAF8, ZBTB24, ROCK2, ZRANB2, ANAPC1, ETAA1, MED12L, SP4, GIGYF2, PRPF39, CEP162,
PANK3, LARP1B, CTDSPL2, AFG2A, RBM15, LIN54, EDEM3, ARL5A, NSD1, RGPD8, ZFYVE16, CEP290, FAM76B, EXOC5, ANKRD17, PDS5B, DCAF17, MAP3K2, QSER1, UTP20, PDS5A, CHML, DCP2, PCM1, G2E3,
UBR3, NIPBL, ZYG11B, RNGTT, CEP135, PHF20L1, SMCHD1, EDRF1, DCUN1D1, SLF2, PTPN4, ATF2, TRIM23, MIA3, RALGAPA1, LATS1, ZDBF2, KIF1B, MYSM1, AASDH, JMY, MRPS30, UBR1, DOCK7, TAF2,
PRP4K, KDM5A, ZBTB41, CEP128, MAP3K7, TSLIG2, ARMC8, SHPRH, CDC73, ZBED6, PHIP, PMS1, RMND5A, ERBIN, MFN1, MIS18BP1, HNRNPU, YTHDC2, RGPD6, GCFC2, AQR, CEP83, RC3H2, RBM27, AC159540.14,
ZNF484, RBMXL1, HELZ, TRIP12, USP34, PCDH9, RAPGEF6, ARHGAP5, HECTD1, TNPO1, HEATR1, ZNF280C, RBAK, RB1CC1, STAG2, NPAT, ZBTB33, ZNF197, RBM41, WDR36, SPICE1, TPP2, ZNF518B, ALG10B, EIF4G3,
ZNF616, BPTF, BARD1, MIER3, OPA1, REV3L, DNAH14, RBM39, ATP11C, NCBP1, GSTCD, USP15, SYDE2, PIK3R4, RLIM, TRA2B, TAS2R64P, KDM6A, ARID2, RAB3GAP2, TEX10, SASS6, CEP85L, CLOCK, KRR1,
HNRNPLL, BRWD3, ANKRD36C, NOC3L, WDR35, SBNO1, FASTKD1, ZNF281, CCNT1, ETNK1, ALG6, ICE2, GAPVD1, TASOR2, KIDINS220, FAM117B, PPWD1, UBE4A, WDR3, GLMN, CHD8, MCM9, TCERG1, SOS1, CENPE,
BRCA2, CEP57, GDAP2, RP11-486G15.1, ZNF138, TTC21B, NHLRC2, ZFX, ASPM, ATRX, TLK2, ASCC3, CWC22, WDR26, KNL1, POLR2B, PPP4R3A, ZC3H11A, CPLANE1, SYNCRIP, ATM, ZFYVE9, FAM135A, AGGF1, STRN,
ZUP1, MYCBP2, ATP8A1, GNPDA2, DDX20, ZNF106, ANKRD36, CCP110, AGPS, ZNF507, RASA2, REV1, RABEP1, CCDC138, RC3H1, EXOC8, XPO4, STRN3, ZRANB3, BLTP3B, ASTE1, SLF1, VPS13A, ELMOD2, ZNF800

Transcription factor: ZNF644 (zinc finger protein 644)
